Organism: Mus musculus
Source: miEAA, miRWalk Pathways mature

microRNAs (7):
- mmu-miR-34b-5p
- mmu-miR-124-3p
- mmu-miR-136-5p
- mmu-miR-362-5p
- mmu-miR-122-5p
- mmu-miR-96-5p
- mmu-miR-301b-3p

microRNA set: mmu00982 Drug metabolism cytochrome P450
